Organism: Homo sapiens
Source: Harmonizome dataset HMDB Metabolites of Enzymes
Set type: metabolite
Association: protein-metabolite associations by manual literature curation
Measurement: association by literature curation

Genes (7):
ABCC4, CYP2C8, CYP2C9, CYP2D6, CYP3A4, PDPK1, PTGS2

Gene set: Hydroxycelecoxib
Link: http://www.hmdb.ca/metabolites/HMDB13995
